Organism: Bos taurus
Source: Gene Ontology annotations
Aspect: biological process
Evidence codes: IBA biological aspect of ancestor

Genes annotated directly (1):
- WARS2 (tryptophanyl tRNA synthetase 2, mitochondrial): involved in, IBA

GO term: mitochondrial tryptophanyl-tRNA aminoacylation
The process of coupling tryptophan to tryptophanyl-tRNA in a mitochondrion, catalyzed by tryptophanyl-tRNA synthetase. In tRNA aminoacylation, the amino acid is first activated by linkage to AMP and then transferred to either the 2'- or the 3'-hydroxyl group of the 3'-adenosine residue of the tRNA.
Identifier: GO:0070183
Parent terms: is a tryptophanyl-tRNA aminoacylation; is a tRNA aminoacylation for mitochondrial protein translation
